Organism: Homo sapiens
Source: Enrichr library DSigDB
Set type: genes related to a drug: targets, kinase assay hits, perturbation signatures and literature links
Resource: http://tanlab.ucdenver.edu/DSigDB/DSigDBv1.0/

Genes (25):
ABCB1, ABCC1, BAX, BCL2, CASP3, CASP6, CASP8, CASP9, CCNA2, CCNB1, CCND1, CCNE1, CDK2, CDK4, CDKN1A, CDKN1B, CYCS, ESR1, ESR2, HDAC3, HDAC4, HDAC7, MAGEA9, SLC39A6, TP53

Gene set: apicidin CTD 00003381
